Pyothorax-Associated Lymphoma
Homo sapiens, Harmonizome dataset DisGeNET Gene-Disease Associations

Link: https://www.disgenet.org/browser/0/1/0/C1709781
Set type: disease
Association: gene-disease associations curated from genetic association studies
Measurement: genetic association by data aggregation from genome-wide association and other genetic association studies

Genes (21):
ATM, ATR, CCL17, CCL22, CDKN2A, FLNB, HLA-A, HLA-DQB1, IFI27, IFNG, LAIR1, LOC102723407, LOC102724971, LOC105379528, MICA, PDLIM7, REL, SMC2, SMC4, TNFRSF6B, TP53
